Gene list: throat
Species: Homo sapiens
Database: Harmonizome dataset TISSUES Text-mining Tissue Protein Expression Evidence Scores
Description: 1: The part of the neck in front of the spinal column. 2: The passage through the neck to the stomach and lungs. (BRENDA Tissue and Enzyme Source Ontology, BTO_0000828)
Set type: tissue
Association: protein-tissue associations from automated text-mining of biomedical literature
Measurement: association by text-mining

Genes (2411):
TG, PTH, TPO, TRH, TSHR, CALCA, RET, SERPINA7, THRB, TXNRD2, SLC5A5, MEN1, PAX8, CASR, THRA, INS, NKX2-1, SLC16A2, TSHB, IGF1, THRSP, DIO2, TTR, SLC26A4, DIO1,
SST, FOXE1, PRL, ALPP, ALPG, ALPL, POMC, LGALS3, CDC73, TP53, SLC5A8, DIO3, ALB, VDR, SHBG, CHST14, IYD, LEP, CHGA, PTCH1, SMUG1, CCND1, PTEN, NCOR1, GCG,
FGF23, DNAH8, BGLAP, PTHLH, HRAS, PRSS3, SELENOS, ATP12A, ATP4A, GNAS, TPCN1, GCM2, CTLA4, CRP, MYH6, GAST, SEM1, CD79A, DUOXA2, DUOX2, KL, PDPN, PCNA, PDE8B, PTPN22,
HLA-DRB1, NCOA1, CD4, ENO2, ESR1, FN1, GHRH, RXRA, PPARG, AKT1, IFNA1, KRT19, NTRK1, IGFBP3, LPO, GH1, SERPIND1, RARS1, GNRH1, UGT1A1, EGFR, GPX1, SLCO1C1, UGT1A7, CDH1,
HLA-C, UGT1A5, NR3C1, GPX4, UGT1A10, UGT1A9, UGT1A8, TGFB1, CDKN2A, UGT1A4, GPX5, MMP8, DUOX1, MGP, MGAM, ADAT2, CCDC6, NRGN, ADCY2, CDKN1B, SYP, TNF, NOTCH1, CAT, FTH1,
IL6, SECISBP2, UCP1, FTL, GAD2, CALM2, CALM3, CALM1, FLNB, CRH, TF, KRAS, GHRL, SERPING1, NRAS, APOB, KLF9, CITED1, ACP3, UCP3, UGT1A6, IL1B, GSTA2, KRT20, AIRE,
SOD2, GSTA1, DECR1, GSTA4, GSTA3, G6PD, CENPB, REN, ACTG1, FCRL3, TBX1, KRT7, AR, SLC5A7, BRAF, MMP11, ACTB, FGF2, CSN1S1, NUDT10, BAX, IL2, MET, ACE, TERT,
CYP27B1, TAAR1, SERINC5, FOS, PRKAR1A, AMD1, WSB1, RXRG, FASLG, ICAM1, MTOR, CASP3, TAC1, VEGFA, ZFAT, AVP, ZNF135, SLC35A2, UGT1A3, EMP1, HHEX, LRP2, RNASEH2A, TEF, HBA2,
F8, COPA, PKM, LIF, FGF1, JUN, NAPSA, CYP7A1, SULT2A1, RXRB, GOT1, PRTN3, SSTR2, NPS, MIR221, GPX3, IFNB1, PIK3CA, PPARA, NGF, IFNA2, VIP, APOA1, NPY, GOT2,
MMP2, PGR, CASQ1, NCAM1, PIK3C2A, SULT1B1, PLN, ATP2A2, AHR, LPA, F2, CD44, SULT1A1, IL1A, PYGM, DUOXA1, HOXA3, MDM2, FRY, PTPRJ, SERPINA6, TRHR, ACKR1, CAPS, MKI67,
GDAP1, NPSR1, HBA1, GAPDH, ANXA2, PTGS2, ACHE, SLC16A10, NR1D1, GSTT4, GSTT1, TXN, HMGA2, GLB1, MPO, TBK1, CASQ2, LYZ, CP, NPPA, COG2, UCP2, CDKN1A, RB1, BIRC5,
NMT1, CREBBP, FLNA, ERBB2, CXCL10, TRHDE, ABHD16A, RARA, CBLIF, CCND3, STAT3, CD34, TFG, CYP1A1, CREB1, ME1, STT3A, SSTR5, SLC2A1, USP20, HLA-DQA1, IGFBP1, GGT1, NF1, CD5,
RASSF1, CDK2, IL2RA, MMP9, LAD1, CTSB, ZHX2, MIR222, ITGA2, HLA-A, TES, PTTG1, RASD2, MBP, CAPZB, GPHA2, CTSD, PTH1R, BCL2, NT5E, LPL, CARS1, TRIM21, FASN, PTTG1IP,
LVRN, TNFSF10, MB, PPY, RCAN2, GSTM1, PTPRD, RO60, GRP, GHR, ARL15, HK1, BTNL2, THADA, CTNS, ME2, MED1, FLCN, PTPN3, IGF1R, RNF112, CRYM, CDK4, CDAN1, CTNNB1,
PLG, AKAP9, BCHE, SSTR1, KNG1, SP100, MYH13, CHGB, ESR2, KRT5, TFF3, HLA-B, PRDX5, SUMO4, DCN, USP33, NR1I3, ODC1, PTPN12, NCOA2, GNA11, PCP2, ME3, HAS2, TMPRSS4,
GNA15, PTPN11, FOXN1, FRYL, SDHB, BCL2L1, ALLC, TGM4, LHCGR, NIM1K, H3-7, PER1, SFTPB, PKLR, PLAU, SDF4, FSHR, H3-3B, H3-3A, CAV1, SLCO4A1, AFP, CA9, F3, ADGRE5,
FGFR1, TRIP11, LGALS1, CALCR, B2M, CD68, GUSB, TNS1, INSR, MUC1, SHH, TPST2, IFNA17, CYP3A4, MMP1, MEOX2, CFTR, RPS6KB1, ABI3BP, GPD2, GGNBP2, TFAM, VMAC, H1-1, GPHB5,
MAEA, AGRP, SULT1A4, P4HB, PAX2, CSH2, ID3, MCTS1, FUT4, CD52, SDHD, VWF, NIBAN1, LTF, ENO1, NMU, PPT1, SNRNP70, VEGFC, MATR3, TRIM37, FHIT, SRC, ANXA5, COL1A2,
GJA1, CD40, HSP90AA1, LEPR, CDKN2C, LAX1, GTF2B, CS, S100A4, HMGCR, HSPA4, RTN1, APOE, MALT1, PROP1, MDH1, PYGB, PLA2G1B, ZBTB5, PYGL, CCK, MCM7, CASP8, ALK, BSPRY,
MARCHF6, CXCL14, SERPINB3, PRRC2A, SPINK1, ATP2A1, PTER, PICALM, HDAC9, NTS, SLC30A10, GGT2P, CORT, RAP1GAP, FLT1, FOXP3, DNTT, TNFRSF11B, MRO, ADA, CRABP1, NR1H4, DPP4, RETN, GHSR,
ID4, HMGA1, ESRRA, GRIK4, GAL, SUMF2, B3GAT1, CANX, ERC1, GDNF, PIDD1, WT1, HPR, ZNF252P, ECM1, FBN2, TAP1, TMEM11, PPRC1, CST3, IFNA21, CD6, MDH2, HAS1, CXCL8,
ICA1, CTSS, MCM8, CA1, NDUFA13, PAX9, BIRC3, MNX1, NKX2-5, SSTR4, ACTA1, KNTC1, TH, KRT8, FGFR2, SKP2, CASP9, ADRB1, KTI12, CENPF, TIMP1, PFKM, GC, PTPRN, CTSH,
GALNT3, CSH1, HIF1A, WDFY2, TSPO, MYC, C4A, PRKAR2B, SELENOF, AKTIP, LGALS4, TFRC, G6PC1, SMIM19, ANKRD9, ERP29, GSTP1, ID1, NBPF10, PARP1, IGF2, NMB, C1QBP, ASCL1, IMPACT,
RHPN2, SLC26A2, PROS1, TNFRSF1A, MPIG6B, NBL1, EIF2AK3, THBS1, ADRB2, FMOD, CALCB, SSTR3, TNC, NCBP3, CCNB1, HSPD1, BDNF, SLC16A3, CLEC16A, PSIP1, PMS2P5, DTX2P1-UPK3BP1-PMS2P11, OR6F1, TGM2, ATM,
SHF, LYPD1, TMEM127, GSR, SMAD3, NR2F2, APOA2, LAP3, SSX3, MBIP, PAAF1, ZNF706, PROM1, PPIG, PLAT, PPARGC1A, JUND, ACACA, PHEX, THEM5, IGFBP2, HSP90B1, CD19, RARB, C16orf89,
FLAD1, DDI2, LCK, CXCL9, HOXB3, GPBAR1, OAT, VCP, HSD3B1, SDHA, SERPINB1, GCK, AGT, TCIM, EDN1, THY1, MYOG, TOP1, GPX2, SMAD4, AKT3, ANKRD11, HP, LXN, NR3C2,
SRP68, NKX2-4, TYMS, SSX5, MBD5, SUCLG2, PPARD, IAPP, FOXM1, DBH, ING3, MTHFR, SPP1, ACLY, TMSB10, LCOR, MC4R, CYP2D6, IFIH1, CYP2B6, SREBF1, PER2, CA3, STC1, CYP1A2,
BATF2, LCT, MYOD1, NBPF1, HGF, TBP, STX8, USF2, GFRA4, ARMC9, LNP1, MIB1, LSM7, TNFRSF21, JAK2, GPHRB, CCDC59, CYP2D7, SLCO1B1, DNASE1, SCG2, SERPINC1, OPN1LW, PAX1, OPN1MW2,
NR1I2, IHH, HLA-DMA, FRS2, SULT1A3, IMPDH2, CAPN5, RALGDS, FBLL1, CHAT, HDAC1, GOLGA3, NCOA4, ADRA1B, TMEM184C, MYBPC1, ST8SIA2, S100A6, AKAP13, LIMD2, TRMT1, TPM1, OPN1MW, GLP1R, NR2C2,
NUCLEOLIN, HNF4A, IGSF1, ADRB3, TRPV6, STX2, CRYBB2, ING2, NUMA1, SCG5, HIRA, GALNT7, GPHRA, MUC5B, CYP2E1, TRPV4, COX5A, MIR197, B3GAT2, ERBB3, WDR11, CCND2, HLA-DQB3, CREM, RBBP5,
PGRMC1, MOCS2, PGD, PLK1, CA2, GRPEL1, HLA-DRB4, FOSL1, HDAC3, MIR21, PCSK2, GNAQ, EIF4E, SLC16A8, PRRT3, LTA, SERPINB6, NFKBIA, OR2AG1, EGR1, CXCL11, TCF4, ENGASE, S100A11, EFL1,
ADH1B, EMD, CYP8B1, CAV2, GJB2, EDNRA, KLK1, SERPINE1, HLA-DQA2, CD86, SLC17A5, SYDE2, H2AC20, OTUD1, H2AC18, H2AC19, LDLR, CDSN, ANO1, IL10, PGLYRP4, H4C13, KLKB1, H4C16, TTF1,
TRPV5, HOXD3, SCGB3A2, ATP11A, CDX2, IL4, CAMP, MCM2, TMEM245, MEGF6, CCL2, CALR, ITIH5, COL13A1, NDOR1, BMP4, SKP1, ANO10, UBB, SLC30A8, USF1, NRIP1, H4C3, H4C2, H4C1,
H4C6, H4C5, H4C4, H4C12, H4C11, H4C9, H4C8, H4C15, NTSR1, H4C14, ALPI, PGAM2, MAPK8, MNT, LCMT2, NR0B1, NR1H3, PTCH2, OR4F29, RASAL1, CTSL, IMMT, TBCE, BSG, GIN1,
POU1F1, NRF1, NR5A1, MAOA, VCAM1, LRPAP1, C11orf58, AURKB, GSTM3, POLK, COPS5, PLGLB1, MMP13, SLC25A45, APP, C12orf42, STAT1, UBA52, PON1, PPP2R5B, RBP2, ABCB1, KRT14, PSME3, LIN9,
QPCT, CSDE1, MMP14, MED23, SFTPC, MLN, CCKBR, APC, PMS2P3, GAS6, PGAM1, IDS, TIMP3, MYCL, GJB1, NR2F6, ABCC3, FAXDC2, TIMP2, ZNF493, APOH, PSMC3, MUC15, VGF, IGFBP4,
ANPEP, PRSS22, ZNF676, NXPH2, SULT2B1, VIRMA, RPIA, NCOA3, ACP2, BPGM, IGFBP5, ELN, PPBP, KRT18, FOXA2, FGA, SMAD2, MPPED2, MIXL1, STX1A, SLC6A20, MLH1, ABI3, CARTPT, CTCF,
KDR, AKT1S1, VCAN, FCSK, SLC25A32, PTPRC, CRHBP, ACBD5, SLC26A5, NBPF8, MS4A2, RELN, DACT2, SBF2, PYY, CALB1, DHCR24, HRH2, UBE2G1, PLCB3, TNFRSF1B, APOC3, RAP1B, ZNF20, CD27,
DLL1, HLA-DQB1, THAP7, CSF2, SDHC, MCRIP2, EFHD1, GOLGA4, SERPINA4, MAMDC4, DNMT3B, PRDX2, STAR, ANXA1, CD40LG, HS6ST2, UBASH3A, ENPP2, SEC62, ADM2, SLC16A6, DDIT3, ACOX1, SNAPC3, IRF6,
DICER1, NDRG2, GDF15, MIR130B, ODF4, MIR146A, HSF4, TOR1B, CYP2R1, SRY, EME2, TRIP6, DAPK1, DLK1, UGT2A1, TIMM44, PSMD4, MMUT, KAT2B, NUPR1, HLA-E, GPRC6A, CISD3, RUNX2, DPAGT1,
TIMM17A, TRAC, SRL, C1S, HAS3, MSH2, PFN2, AKT2, ARR3, SDHAF2, HLA-DPB1, SMAD7, TTN, EEA1, KCNJ10, PSPN, FOXP2, MEMO1, TFCP2L1, NES, NDUFA5, DCT, TXNDC11, GADD45A, GNB3,
PMS2P1, DNM2, RBP1, ZNF331, SERPINB8, ZNF121, KLK3, CBX7, STAB2, SOCS3, NFIA, FURIN, BCL2L11, MUSK, GIP, AMY2A, ZNHIT2, EMB, SELENOW, NUP153, MAL, SREBF2, SRSF1, DAP, KCND2,
PCM1, CHEK1, CYGB, KRTAP2-1, HRH1, XIAP, TNFSF14, RIPK1, POT1, SSX1, MRC2, PPARGC1B, IRF1, SNED1, PML, ING1, TNFSF8, F12, ADM, F5, STAT4, ARG2, NOB1, PSMD12, CPZ,
TECTB, TNNI1, WIPF2, FOXP1, CDK6, ZNF764, B3GNT8, LDHB, FBXL15, SLCO6A1, PRLR, GHRHR, MAPK3, INTS11, MMD, ATP1A1-AS1, TCEAL4, C3, SFTA3, COPS2, FGF3, RHOB, STAG3L3, STAG3L2, STAG3L1,
GPANK1, TRPV1, SLC16A7, ZBTB48, LBR, NR4A1, ELP1, MT1G, PTGDS, POLL, GLIS3, RTN4IP1, TJP1, RAB3D, SP1, KAT5, STK11, CNR1, CPT1A, RAC3, SLC10A1, POR, RPS19, RIMS3, CEACAM6,
CYP21A2, LHX3, KLHL21, FMR1, CERS4, RAC1, CBS, H2AX, RNF166, BCO1, CGB7, COXFA4L2, STX16, HSD11B2, CABIN1, SCGB1A1, CALB2, CGB5, SGK1, HPGD, KLLN, ZNF517, APCS, ZNF250, GRK5,
CFAP20, RGMB, CXCR3, COIL, CD80, TLK2, BCL6, TPH1, LSS, SSX2, LALBA, TK1, DR1, IL1RN, CPB2, TRPV2, GFAP, NELFCD, ANGPT1, MIR187, ARSA, NDRG1, AIFM1, ABRAXAS2, MDM4,
GPR176, RPL4, IARS1, HARS1, GART, CGB3, CASP2, NFIC, CTNNBIP1, AXL, NR4A2, CGB8, ASGR2, TUBA1A, ZKSCAN5, DNAH3, SCN4A, FBXO15, FRS3, CCNC, SLC3A2, TP63, CDC42, ANKRD46, PTN,
NOX4, ANGPT2, PRF1, ACAN, FBXO47, GRB2, MRPS2, UBE2G2, SHC2, PTMS, AP1G1, SULT1E1, PSMC6, PGLYRP2, MAN2B1, PRELID1, RNF139, PDE1A, GALNS, ARHGEF1, HES5, ORC2, CNP, ASGR1, GP5,
SUCO, GPR174, CDH16, GLI3, RCOR1, SLC7A8, MYLK, HUS1, YTHDF2, PER3, FGF19, ADCYAP1, CDH2, CSNK1G2, CEACAM4, CFD, HK2, HERC1, EPCAM, SLC16A4, B4GALT5, SELENBP1, SELE, VEGFB, F2R,
BACH2, PIGF, ABO, MTDH, MUC4, GATA3, DHRS11, RASSF5, GPX7, MMP7, PDGFB, HCN2, PCK2, VHL, GALP, ERBB4, INSM2, HSPA1L, TRAF3, TRAF3IP2, RFC2, MIR183, IL17A, ACTR3B, RPL31,
TRAF6, MADD, DEFB114, PGK1, IL17RA, FGF12, MYCT1, IL17RC, PRPF6, TRAF5, IL17RB, IKBKE, NAA25, EIF4A3, NBN, CDC40, TMA7, CTDSPL, PLS1, ATF1, ADORA3, HNF1B, ASAP1, SSH3, PRKCA,
GAB1, PCF11, TIMP4, PRKN, RPL41, DUSP5, INSL3, DDX46, KAT7, PRPF18, SSH2, RASIP1, CCN2, TUB, MIR19A, CHD5, USP25, CXCL1, MIR25, IL17C, TAF10, ACTR1B, ACTR1A, WDR3, RAB1A,
RREB1, DUSP6, RBFOX1, OAF, PDE1C, RPL29, EXOSC5, TCP11, CEACAM7, PROC, PABPC1, NKAP, RPL30, BTG1, MIR346, YEATS4, TNFSF13B, PAK6, HDAC6, NNMT, PRIMA1, MAGEA4, RBM23, PRKACA, IL17RE,
NAA10, MAP1LC3B, SLC19A1, MAGEA3, IL17RD, IL25, PRX, RPL10, EEF1B2, CCNY, MTMR2, EEF2, ULBP3, PRR20C, PRR20E, ZMYND11, ADAP1, B3GNT4, MAGEA1, ITGAV, HS3ST3A1, SIRPA, BAG3, PRR20A, STK17A,
CYP24A1, MIR17, TIPARP, PDCL3, INPP4B, NRP2, EXOSC8, RNF122, MIR191, DVL2, HES2, HK3, CD58, RPL3, CYP11B1, HTATIP2, SETD1A, TRIM39-RPP21, TPX2, CD248, DOK7, MARF1, BCAN, ARF4, SLMAP,
MAPK4, PRPF3, IFNA8, MPZ, GPD1, CENPS, EGFL7, IFI16, PRPF19, IGHJ3, SPAG11A, SSH1, ABI2, RMI2, MPHOSPH6, EIF3M, USB1, RORC, IL17F, PCDHA1, TDP1, SPAG11B, PHKG2, NUP35, PKN1,
RLN2, EIF5, EPS15, VEGFD, ERCC3, USP47, UBP1, RPP25, ARF1, GADD45G, RBSN, KIF15, KRT4, SRF, OR10K1, NBPF15, PAM16, SNORA29, S100A13, MADCAM1, EXOC3, CCL23, SEPTIN7P2, SPTLC1, DRAM1,
BIRC2, LDHA, TLN1, OXR1, PFDN4, PXN, H3C7, H3C8, H3C4, H3C12, H3C11, H3C2, HDLBP, GUK1, ITGB1, RPSA, KRT84, PAK1, TACC3, ARHGEF10, ABLIM1, HEXB, MYOT, MIR100, SERPINF2,
GOLGA5, MAPK1IP1L, SPMAP2, OCM2, H3C6, PPP2R2B, COL18A1, RPL24, XBP1, PPIA, FGG, CTSV, H3C3, H3C10, S1PR3, RNF10, APBA2, CENPC, H3C1, AURKA, PCDH17, ATG7, USE1, KRT80, MAPK9,
DLAT, PDE4D, SHC1, CSRP3, TXNL1, STC2, EIF4G1, TSR2, ITPA, SIRT3, EGF, RPL23A, RASSF3, RASSF6, MFN2, CNR2, OR10R2, KDELR3, ACOT13, HDAC11, EIF2AK2, GREM2, DOC2A, RFX5, HTRA1,
SP110, MX1, KIF20B, ANKS1B, PDE1B, HSF1, FADD, XPA, MBTPS1, HOXB5, ADAP2, FBRS, P2RY2, RAB27B, LHPP, PSEN2, SPIN1, SH3GL2, DPM1, SSBP1, EVPL, RAB24, CNTN3, CRKL, BMF,
HYAL2, AURKC, TIMD4, MYH10, TFPI2, CUTA, CDIPT, CDC7, HES6, OCM, RIMS1, ANK1, SMAD6, MIR31, RPS19BP1, ALG1, PDLIM2, CHPF, IGHV1-69, PCCA, ANXA6, C1D, DCTN1, EEF1A1P6, C8G,
DCTD, LCTL, ZNF197, ATXN3, MAGEB1, DHX15, TNFRSF10B, ADK, TRAF4, OR10K2, PAG1, DEFB4A, GNAT3, CENPH, SMPD1, ZFX, MAP2K1, BCL3, MAN1A2, GALE, HOXA2, SEPSECS, CDK5R1, SPTAN1, CD2BP2,
THAP1, GPR87, ROS1, REV3L, PXT1, TPI1, MEFV, DUSP1, PMS1, SON, IFNA4, ARRB1, HAUS3, UBE2N, SCRT1, ECI1, GPER1, STPG1, CARD9, IGHG1, CEBPD, S1PR1, PPP3R1, SERPINB4, TPM3,
MYCBP2, STMN2, LIAS, CAPN7, EMILIN1, RBMX, RASSF2, TP73, MAP3K20, SARS1, CST5, PRRX1, MT1E, CTPS1, BCAS4, POLI, FBXO17, CHSY3, CEACAM1, SAV1, RASSF10, MT1X, SALL3, PRP4K, EPHA2,
SEBOX, TLK1, AJUBA, ASPH, HNRNPDL, SOX2, ARID4A, S1PR2, HAMP, SETD2, HNF1A, RPP21, PLAAT5, SH3BP5, POLA1, CA12, STK4, SRR, CLIP1, DPP7, MT2A, HNRNPU, SFN, PCDH11Y, MAP4K5,
KIFC1, ZFY, C1R, PRKD3, HLTF, LGALS7B, PLK4, CPQ, PCDH11X, BUB1, SHOX2, HEY2, PPIC, ITCH, SFRP1, CAMLG, MED25, RGS10, MAZ, HAP1, SEPTIN1, PHGDH, HS3ST1, ZEB1, CIB1,
KRT13, WIF1, GSK3B, SLC7A5, RBBP4, ATF2, LIMA1, TSG101, FGF17, MBOAT4, SNAI3, AXIN1, CDR1, UGT2B17, BTD, SNAI2, LY6E, NASP, RXFP2, CIITA, SFRP2, SOCS5, HPD, KCNJ13, BAG1,
CCR4, TWIST1, BGN, ERN1, UPRT, MARK2, PI3, SCGB2A2, SOX13, PTK7, APTX, EEF1A1, ASAH1, ERCC6, SETX, UBE2D2, BUB1B, KLF17, STK3, P2RY11, PPAN-P2RY11, LAMA3, BCAS3, MAL2, TLR10,
NANOG, EGR2, CILK1, EIF4EBP1, ALOX15, FSTL3, HADHA, FLOT1, GABRD, YY1, PDE4A, AZU1, NOCT, CAPN1, HSPG2, TOMM20, ARCN1, NLRP5, IRS2, CST7, RECK, TCHP, RNF115, NFKBIZ, SCTR,
DYRK1A, FLNC, IGFBP6, CD48, FFAR4, MMP10, STK26, MAGEC1, EYA1, RPL13A, GRK2, SYNGR2, PIGG, SGTA, PLK2, APBB1, HNRNPC, PLCG2, SGCB, CCNA2, DUT, NME1, IL31RA, TRIM32, GNPTAB,
CD276, CPSF4, MYH4, VCL, GLI2, CNDP2, CAND1, ZNF148, MLNR, GDF5, GABARAP, MYCBP, NAT10, MMP3, RAMP3, COL6A3, NLRP1, CD244, KCNH2, PDZD4, HTRA2, ADORA1, P2RY6, SLC3A1, LCN2,
SOCS1, CEACAM5, FUT8, PDE4C, SBDS, A4GALT, GFRA1, MLC1, POLE, SMO, TBX4, PHIP, REXO2, IGBP1, IFNG, YBX1, CD46, PMP22, RNASE1, OR10A4, LPAR5, PRKCZ, RUNX3, ENG, OGT,
EWSR1, E2F1, UTRN, TAPBP, SCNN1G, GPC3, NANS, KIF1B, TMPRSS13, ABCD3, DNPEP, FAT1, NPB, ITGA7, BECN1, MBD1, CDK1, CCL20, VILL, LPAR4, TKTL1, THEM4, FANCB, PIKFYVE, ZNF35,
IGHA1, SRSF2, SEPTIN9, NLK, ADAM17, DNAAF11, KLK6, FANCD2, BMI1, TUBGCP4, SLC12A6, PFN1, SNAI1, RAMP1, UBTF, TGM1, QPCTL, IRAK4, RETREG1, AHI1, NPAT, PCSK6, HACL2, FZD1, HSPB1,
SPTBN1, S100A8, FBXW7, NPM1, PTS, WRNIP1, VIM, SMARCA5, PHB1, PRDX1, ATXN2, FOXO3, H1-3, EDA, H3C13, H3C14, H3C15, RAD50, SNAPIN, KLF4, CUL1, DMBT1, MFRP, AGER, RAD23B,
CD55, SOAT1, POLD1, RGS11, LITAF, MIR190A, HYAL1, CLPB, GDF6, CACYBP, PGM3, PPFIA1, SLC15A2, PGC, TCF7, PEX2, MYH1, AQP3, MASP1, HCFC1, ATP6V0A2, IGHV3-30, FST, ADGRV1, F13B,
TPBG, SCGB1D1, DMD, DTX1, LMNB1, TLX3, GSTO1, IQGAP3, RAB13, RAET1E, TCF7L2, HEY1, IL2RG, VASN, CHST3, MAGEE1, PIAS3, CA10, SEMG1, EVC, HNRNPL, TNFRSF9, LAMA2, TNFRSF14, PSMB4,
P4HTM, ITGA9, AHCY, CDH17, MIR27B, GZMB, MIR192, PTGER3, TERF2, DDA1, KERA, ATG4C, S100B, NLE1, PXDN, DAG1, NECTIN1, ZNF165, PTGES, MYF5, DSE, RPL22, TGFBR2, MRI1, PIAS1,
P3H2, METTL13, CLIC1, CST4, ULBP2, G3BP1, MIR214, TWNK, PTGER2, POLB, YIPF1, REL, MIR93, CDC23, YWHAH, MINK1, ABCG2, RAB10, ABL1, TNFRSF10A, CCDC80, ITGA5, LAMP1, SCNN1B, POU4F2,
MATK, ALDH2, MIR203A, SNRPD1, FGFR1OP2, PAK4, CALCOCO2, SALL1, IL24, INSIG1, CRELD2, CDC50CP, TARS1, TSPYL1, ALX1, CD207, ADAMTS8, SIL1, OPHN1, MFHAS1, PDCD1LG2, MRGPRX2, CNN1, GMDS, ST13,
CSTA, ACTG2, ARHGAP18, USH2A, IK, GPR162, GNG7, RNF19A, FCGBP, MARCHF2, SDCBP, PDXP, STARD13, PIN1, SOST, ALCAM, CELA2A, HMOX2, RTP2, STOML2, HLA-DMB, FHDC1, RIPPLY3, LSM5, MMP23B,
DVL1, MMP25, WDR1, TRIM8, UACA, FBXO2, ZYX, MIR210, ESM1, PLD2, THRAP3, DEFA1, PRKAA1, SCNN1A, INTS6, SAT1, ST6GAL1, PTGS1, AKR1A1, RGN, DUSP11, ATP11C, SERP1, MIRLET7E, LMNA,
RNASEL, NXT1, GBP1, SALL4, RECQL4, ASPSCR1, IDUA, EPHB4, PTPN13, GJA4, NUMBL, TUBB2A, RPL37, RAB5A, LRP1B, KCNE2, GRAP2, MAPK1, CNTN2, ATP6V0A1, NTHL1, RPS6, TMPRSS2, CDC50B, CD63,
CES1, TRPM8, RGS6, CLEC3A, FAM20B, AHNAK, SMPD2, SRRM2, QPRT, FGF13, LEO1, EPB41, PGPEP1, SOX3, DGCR8, ARTN, SNX2, BIRC6, GAGE1, CAV3, IGF2R, SLC20A2, CDK5, COL7A1, AP2S1,
TUBB, CLEC2B, LECT2, CLEC10A, TRIB1, P2RX3, PNMA2, CSN2, EIF4EBP3, RAB11A, NPPC, KRT6A, RABEP1, PRKCE, SSX2IP, ANO4, EVA1A, DSG3, H1-0, COMMD5, GCGR, ADGRG1, FRRS1L, RPE65, RESP18,
IKBKB, NDUFS7, SCG3, KDM5D, PCYT1A, RAD9A, AKAP8, C19orf48P, CYLD, SPAG7, STIM2, PAX7, TAFAZZIN, SNTG2, DKK1, RNF40, TRPC7, COL14A1, ELK3, LGALS8, CADM1, INSC, BFAR, PRKACB, CHRM3,
CD177, KHSRP, LGALS13, CDC50A, PLCB2, MCM5, ACAP3, GRB14, CDC25C, HGD, SLC71A1, RGS3, MCHR1, HNRNPD, WWTR1, SYN2, GNPDA1, ADH7, CDH4, APLP1, TPT1, GIT1, ISL1, JAK1, MTBP,
SIX1, ZNF74, TRIB2, PTGIR, CD24, SLC18A3, BCCIP, FXYD5, SERPINA5, EPOR, GFI1, CRTAC1, FDFT1, ACAT1, H2BC6, H2BC10, SEPTIN7, RAP2A, GPR4, MAPKAPK2, GAGE12I, GPR68, HPGDS, PCSK1, H2BC8,
A1CF, SORD, FAM20A, INPP5A, EPHA10, SPTA1, EREG, IL16, TSPYL2, FMNL3, SHC3, FDXR, KCNJ16, TRIB3, JUNB, SHD, EIF4A1, RPS27A, DTNBP1, SKAP2, GRM8, FCN3, ARF6, PDGFC, FOXP4,
RPL7, RAB2A, CTR9, AICDA, KCNE3, CLCA4, RNF20, PRKAA2, ADAMTS13, ITGAX, CD109, ACE2, SLC2A2, MAPK14, CLTB, DMBX1, PITX2, TGFB3, SSNA1, TRPA1, TAGLN, RPS6KA1, EPS8, BID, RAP1A,
TSPAN1, PTP4A3, DUSP4, KISS1, MED12, SCN10A, CLCN5, SLC30A1, BTG2, LTO1, KISS1R, DES, MSRA, PHF1, CNOT8, SLC35E2B, SLC52A3, FGFR4, ERCC1, CYP20A1, SLC17A7, IVD, PAM, CCNG2, SLC17A6,
RDH11, CDKN2D, ST3GAL1, EFNB2, PRAMEF12, IL31, CALD1, STEAP1, MED28, CLCA2, ADIPOR2, BMP7, LONP1, ANO3, NOS3, PDE10A, F10, GPATCH8, FGFR3, HOXA1, OSTC, ARHGEF7, CDKN2B, SYT12, TM4SF1,
GALNT10, ATP1B1, PLCG1, SULT6B1, GSC2, SEPHS2, IDH2, NRTN, WAS, NQO1, KMT2B, GRID2IP, KCNA4, KRT10, CFP, NFIX, TKT, SIN3A, ADCY5, C6orf62, MCM3, CXCR4, FGF21, GLI1, NHS,
CES2, ITGA4, GNE, MCF2, KCNA3, NR6A1, KCNQ4, DHH, TRIM24, RNH1, APOC1, FGF7, FGD3, MUTYH, HOXC8, NDRG3, ZNF77, FANCA, PRRG2, MRPS7, CETP, GOLPH3, PIP, F9, PNRC2,
DAAM2, EBP, AOC3, RBP4, LYVE1, AK6, CD99, RELA, KLHL5, EPO, RASD1
